# endomyocardial

Organism: Homo sapiens
Source: Harmonizome dataset GeneRIF Biological Term Annotations
Set type: biological term
Association: gene-biological term associations from literature-supported statements describing functions of genes
Measurement: association by literature curation

Genes (7):
- FOXP3 (forkhead box P3)
- TNF (tumor necrosis factor)
- TTR (transthyretin)
- YBX1 (Y-box binding protein 1)
- DSG2 (desmoglein 2)
- HSPD1 (heat shock protein family D (Hsp60) member 1)
- GZMB (granzyme B)
